microRNA set: cholesterol catabolic process (GO:0006707)
Species: Rattus norvegicus
Database: miEAA, GO Annotations indirect mature

microRNAs (3):
rno-miR-125a-3p, rno-miR-125a-5p, rno-miR-455-5p
